Disease: muscle tissue disease
Species: Mus musculus
Database: Alliance of Genome Resources disease annotations
Description: A muscular disease located in the muscle tissue.
Identifier: DOID:66
Synonyms: muscle tissue disorder
Parent terms: is a muscular disease
Child terms with annotated genes: distal arthrogryposis (26); 3-methylcrotonyl-CoA carboxylase deficiency (2); sinoatrial node disease (9); myostatin-related muscle hypertrophy (1); myopathy (491); malignant hyperthermia (9); Muscle Tissue Neoplasms (111); atrophic muscular disease (9); gas gangrene (1); toxocariasis (1)
Further genes annotated only to more specific terms: 612
Evidence codes: IEA electronic annotation

Associated genes (1):
- Lmna (lamin A): implicated via orthology, IEA based on lmna (Dre)
